Organism: Homo sapiens
Source: Harmonizome dataset GO Cellular Component Annotations 2025
Set type: cellular component
Association: gene-cellular component associations from curated gene annotations
Measurement: association by literature curation

Genes (15):
HLA-DOA, B2M, HLA-DQB2, HLA-DMB, HLA-DRA, HLA-DMA, CD74, HLA-DRB4, HLA-DQA1, HLA-DRB3, HLA-DOB, HLA-DPA1, HLA-DQA2, HLA-DRB1, HLA-DRB5

Gene set: MHC class II protein complex
A transmembrane protein complex composed of an MHC class II alpha and MHC class II beta chain, and with or without a bound peptide or polysaccharide antigen. (Gene Ontology, GO_0042613)
Link: http://amigo.geneontology.org/amigo/term/GO:0042613
